Gene list: PMC6547541-13059 2019 1713 MOESM2 ESM.xlsx-Clo DN-Unnamed 32
Species: Homo sapiens
Database: Enrichr library Rummagene signatures
Study: PMC6547541
Set type: gene sets mined from supplementary tables of open-access papers
Resource: https://rummagene.com/

Labelled down (101):
- DENND2B (DENN domain containing 2B)
- ERF (ETS2 repressor factor)
- GAK (cyclin G associated kinase)
- GATC (glutamyl-tRNA amidotransferase subunit C)
- GSTM4 (glutathione S-transferase mu 4)
- H1-2 (H1.2 linker histone, cluster member)
- IRAK1 (interleukin 1 receptor associated kinase 1)
- IREB2 (iron responsive element binding protein 2)
- ITPKA (inositol-trisphosphate 3-kinase A)
- MAGOH (mago homolog, exon junction complex subunit)
- MAP2K3 (mitogen-activated protein kinase kinase 3)
- MBD2 (methyl-CpG binding domain protein 2)
- MCCC2 (methylcrotonyl-CoA carboxylase subunit 2)
- MCU (mitochondrial calcium uniporter)
- MEN1 (menin 1)
- MKNK2 (MAPK interacting serine/threonine kinase 2)
- MLXIP (MLX interacting protein)
- MRI1 (methylthioribose-1-phosphate isomerase 1)
- MYBBP1A (MYB binding protein 1a)
- NACC1 (nucleus accumbens associated 1)
- NCAPD2 (non-SMC condensin I complex subunit D2)
- NDST1 (N-deacetylase and N-sulfotransferase 1)
- NME1-NME2 (NME1-NME2 readthrough)
- NME2 (NME/NM23 nucleoside diphosphate kinase 2)
- NME2P1 (NME2 pseudogene 1)
- NOC4L (nucleolar complex associated 4 homolog)
- NUP85 (nucleoporin 85)
- OCEL1 (occludin/ELL domain containing 1)
- ORC1 (origin recognition complex subunit 1)
- OTC (ornithine transcarbamylase)
- PABPC4 (poly(A) binding protein cytoplasmic 4)
- PARP10 (poly(ADP-ribose) polymerase family member 10)
- PBX1 (PBX homeobox 1)
- PIP5K1C (phosphatidylinositol-4-phosphate 5-kinase type 1 gamma)
- PMM2 (phosphomannomutase 2)
- POLR2A (RNA polymerase II subunit A)
- POLR2H (RNA polymerase II, I and III subunit H)
- PORCN (porcupine O-acyltransferase)
- PRKDC (protein kinase, DNA-activated, catalytic subunit)
- PTK2B (protein tyrosine kinase 2 beta)
- PTPA (protein phosphatase 2 phosphatase activator)
- RANBP10 (RAN binding protein 10)
- RAPGEF1 (Rap guanine nucleotide exchange factor 1)
- RASL11A (RAS like family 11 member A)
- RB1CC1 (RB1 inducible coiled-coil 1)
- RBPJ (recombination signal binding protein for immunoglobulin kappa J region)
- RNF144A (ring finger protein 144A)
- RPIA (ribose 5-phosphate isomerase A)
- RPL22L1 (ribosomal protein L22 like 1)
- RPL39 (ribosomal protein L39)
- RPS2 (ribosomal protein S2)
- RPS6KA4 (ribosomal protein S6 kinase A4)
- RPUSD1 (RNA pseudouridine synthase domain containing 1)
- SAMHD1 (SAM and HD domain containing deoxynucleoside triphosphate triphosphohydrolase 1)
- SARS2 (seryl-tRNA synthetase 2, mitochondrial)
- SEMA4B (semaphorin 4B)
- SETD1B (SET domain containing 1B, histone lysine methyltransferase)
- SETMAR (SET and mariner transposase domain methyltransferase)
- SHKBP1 (SH3KBP1 binding protein 1)
- SHPK (sedoheptulokinase)
- SLC25A16 (solute carrier family 25 member 16)
- SLC25A19 (solute carrier family 25 member 19)
- SLC25A30 (solute carrier family 25 member 30)
- SLC2A8 (solute carrier family 2 member 8)
- SNRPA (small nuclear ribonucleoprotein polypeptide A)
- SP1 (Sp1 transcription factor)
- SPAG17 (sperm associated antigen 17)
- SPAG9 (sperm associated antigen 9)
- SPRED2 (sprouty related EVH1 domain containing 2)
- STIM1 (stromal interaction molecule 1)
- STOX1 (storkhead box 1)
- STX5 (syntaxin 5)
- SYMPK (symplekin scaffold protein)
- TBC1D13 (TBC1 domain family member 13)
- TBCD (tubulin folding cofactor D)
- TCF19 (transcription factor 19)
- TCFL5 (transcription factor like 5)
- TFE3 (transcription factor binding to IGHM enhancer 3)
- TICAM1 (TIR domain containing adaptor molecule 1)
- TMEM129 (transmembrane protein 129, E3 ubiquitin ligase)
- TOMM40 (translocase of outer mitochondrial membrane 40)
- TOMM40L (translocase of outer mitochondrial membrane 40 like)
- TRIB2 (tribbles pseudokinase 2)
- TRIM36 (tripartite motif containing 36)
- TTLL12 (tubulin tyrosine ligase like 12)
- U2AF2 (U2 small nuclear RNA auxiliary factor 2)
- UBXN8 (UBX domain protein 8)
- VARS2 (valyl-tRNA synthetase 2, mitochondrial)
- VHL (von Hippel-Lindau tumor suppressor)
- WDR13 (WD repeat domain 13)
- WIPF2 (WAS/WASL interacting protein family member 2)
- WIPI2 (WD repeat domain, phosphoinositide interacting 2)
- ZBTB16 (zinc finger and BTB domain containing 16)
- ZBTB7A (zinc finger and BTB domain containing 7A)
- ZFAND3 (zinc finger AN1-type containing 3)
- ZFHX3 (zinc finger homeobox 3)
- ZNF362 (zinc finger protein 362)
- ZNF384 (zinc finger protein 384)
- ZNF609 (zinc finger protein 609)
- ZNF710 (zinc finger protein 710)
- ZNF768 (zinc finger protein 768)
